Organism: Homo sapiens
Source: Enrichr library DisGeNET
Set type: genes associated with a disease
Resource: https://www.disgenet.org

Genes (9):
- DSG2 (desmoglein 2)
- DSP (desmoplakin)
- MYBPC3 (myosin binding protein C3)
- NAA10 (N-alpha-acetyltransferase 10, NatA catalytic subunit)
- NOS3 (nitric oxide synthase 3)
- SCN5A (sodium voltage-gated channel alpha subunit 5)
- SLC25A20 (solute carrier family 25 member 20)
- SLC6A8 (solute carrier family 6 member 8)
- TMEM43 (transmembrane protein 43)

Set: Premature ventricular contractions
